Organism: Sus scrofa
Source: Gene Ontology annotations
Aspect: molecular function
Evidence codes: IEA electronic annotation

Genes annotated directly (1):
- EPN3 (epsin 3): enables, IEA

GO term: EH domain binding
Binding to an EH domain of a protein. The EH stand for Eps15 homology. This was originally identified as a motif present in three copies at the NH2-termini of Eps15 and of the related molecule Eps15R.
Identifier: GO:1990175
Parent terms: is a protein domain specific binding
